Organism: Macaca mulatta
Source: Gene Ontology annotations
Aspect: biological process
Evidence codes: IEA electronic annotation

Genes annotated directly: involved in, IEA (10):
- SALL1 (spalt like transcription factor 1)
- GSX2 (GS homeobox 2)
- SEMA3A (semaphorin 3A)
- SALL3 (spalt like transcription factor 3)
- SLIT2 (slit guidance ligand 2)
- FUT1 (fucosyltransferase 1)
- KIF14 (kinesin family member 14)
- LRRK2 (leucine rich repeat kinase 2)
- CSF1R (colony stimulating factor 1 receptor)
- ZIC3 (Zic family member 3)

Further genes annotated to more specific terms (4):
- WNT5A (Wnt family member 5A)
- OGDH (oxoglutarate dehydrogenase)
- ROBO1 (roundabout guidance receptor 1)
- ERBB4 (erb-b2 receptor tyrosine kinase 4)

GO term: olfactory bulb development
The progression of the olfactory bulb over time from its initial formation until its mature state. The olfactory bulb coordinates neuronal signaling involved in the perception of smell. It receives input from the sensory neurons and outputs to the olfactory cortex.
Identifier: GO:0021772
Parent terms: is a animal gross anatomical part developmental process; part of olfactory lobe development
Child terms with annotated genes: olfactory bulb interneuron differentiation (4); tangential migration from the subventricular zone to the olfactory bulb (4); olfactory bulb mitral cell layer development (2)
